# retinitis pigmentosa 55

Organism: Rattus norvegicus
Source: Alliance of Genome Resources disease annotations
Evidence codes: IEA electronic annotation

A retinitis pigmentosa that has material basis in mutation in the ARL6 gene on chromosome 3q11.2.

Associated genes (1):
- Arl6 (ARF like GTPase 6): implicated via orthology, IEA based on ARL6 (Hsa)

Identifier: DOID:0110370
Synonyms: RP55
Parent terms: is a retinitis pigmentosa
